GO term: fatty-acyl-CoA binding
Species: Dictyostelium discoideum
Database: Gene Ontology annotations
Description: Binding to a fatty-acyl-CoA, any derivative of coenzyme A in which the sulfhydryl group is in thiolester linkage with a fatty acyl group.
Identifier: GO:0000062
Synonyms: fatty-acyl-coenzyme A binding
Parent terms: is a acyl-CoA binding; is a fatty acid derivative binding
Aspect: molecular function
Evidence codes: IBA biological aspect of ancestor; IDA direct assay; IEA electronic annotation

Genes annotated directly (2):
- acbA (acyl-CoA binding protein): enables, IDA PMID:15897458; IEA; IBA
- acbd6 (acyl-CoA binding protein): enables, IEA; IBA

Genes annotated directly: enables, IBA (7):
- DDB_G0271308 (hypothetical protein)
- DDB_G0275529 (hypothetical protein)
- DDB_G0277427 (hypothetical protein)
- DDB_G0277559 (hypothetical protein)
- DDB_G0280375 (hypothetical protein)
- DDB_G0287823 (hypothetical protein)
- gcdh (glutaryl-CoA dehydrogenase)
